# MP:0000013 abnormal adipose tissue distribution

Organism: Mus musculus
Source: Enrichr library MGI Mammalian Phenotype 2017
Set type: genes associated with a phenotype

Genes (12):
Scg5, Pyy, Flt4, Neil1, Slc32a1, Terc, Atm, Col1a1, Fstl3, Pparg, Npr3, Smtn
